ZNF91
Homo sapiens, miEAA, NPInter mature

microRNAs (105):
- hsa-miR-100-3p
- hsa-miR-103a-2-5p
- hsa-miR-106a-3p
- hsa-miR-106b-3p
- hsa-miR-107
- hsa-miR-1271-3p
- hsa-miR-1271-5p
- hsa-miR-1306-3p
- hsa-miR-130a-3p
- hsa-miR-130b-3p
- hsa-miR-132-3p
- hsa-miR-134-5p
- hsa-miR-141-3p
- hsa-miR-145-3p
- hsa-miR-154-3p
- hsa-miR-155-3p
- hsa-miR-15a-3p
- hsa-miR-15b-3p
- hsa-miR-15b-5p
- hsa-miR-16-1-3p
- hsa-miR-181b-3p
- hsa-miR-183-3p
- hsa-miR-186-3p
- hsa-miR-195-3p
- hsa-miR-196b-3p
- hsa-miR-200a-3p
- hsa-miR-200a-5p
- hsa-miR-200b-3p
- hsa-miR-202-3p
- hsa-miR-20b-3p
- hsa-miR-212-5p
- hsa-miR-214-5p
- hsa-miR-217-5p
- hsa-miR-221-3p
- hsa-miR-224-5p
- hsa-miR-23a-3p
- hsa-miR-23b-3p
- hsa-miR-23c
- hsa-miR-301a-3p
- hsa-miR-301b-3p
- hsa-miR-302a-3p
- hsa-miR-302b-3p
- hsa-miR-302c-3p
- hsa-miR-302d-3p
- hsa-miR-302e
- hsa-miR-3118
- hsa-miR-3138
- hsa-miR-3167
- hsa-miR-3183
- hsa-miR-3188
- hsa-miR-330-3p
- hsa-miR-335-3p
- hsa-miR-338-3p
- hsa-miR-33a-3p
- hsa-miR-33b-3p
- hsa-miR-340-5p
- hsa-miR-365a-3p
- hsa-miR-365b-3p
- hsa-miR-3666
- hsa-miR-367-3p
- hsa-miR-370-3p
- hsa-miR-371a-3p
- hsa-miR-379-3p
- hsa-miR-381-3p
- hsa-miR-384
- hsa-miR-424-3p
- hsa-miR-424-5p
- hsa-miR-4262
- hsa-miR-4291
- hsa-miR-4295
- hsa-miR-431-5p
- hsa-miR-4429
- hsa-miR-4458
- hsa-miR-4500
- hsa-miR-454-3p
- hsa-miR-4782-5p
- hsa-miR-485-3p
- hsa-miR-486-3p
- hsa-miR-489-3p
- hsa-miR-495-3p
- hsa-miR-497-3p
- hsa-miR-5195-3p
- hsa-miR-519d-3p
- hsa-miR-520a-5p
- hsa-miR-520d-5p
- hsa-miR-520e-3p
- hsa-miR-526b-3p
- hsa-miR-532-3p
- hsa-miR-543
- hsa-miR-561-3p
- hsa-miR-5688
- hsa-miR-595
- hsa-miR-618
- hsa-miR-656-3p
- hsa-miR-665
- hsa-miR-6835-3p
- hsa-miR-6884-5p
- hsa-miR-876-3p
- hsa-miR-892c-3p
- hsa-miR-9-5p
- hsa-miR-92a-1-5p
- hsa-miR-92b-3p
- hsa-miR-93-3p
- hsa-miR-96-3p
- hsa-miR-96-5p
